# TCF12 (transcription factor 12)

Organism: Homo sapiens
Source: TransmiR v3, literature

Activated microRNAs (1):
- hsa-mir-486: HeLa, Luciferase reporter assay; PMID 29069829
